Organism: Saccharomyces cerevisiae
Source: TFLink, small- and large-scale evidence

Targets (177):
CAP1, PAN5, SAR1, DIG1, GPI14, MATALPHA2, TRM8, ICT1, AGP1, NPT1, FSH3, SUM1, ADE6, TIF3, ASK10, PST1, ARO10, RCL1, RRP46, LAC1, ISU2, SPC110, BOR1, RTC1, WHI2,
CKS1, DBP1, SPR1, ZRT1, LAM1, TCO89, GPG1, MCH1, COG2, CLA4, TAZ1, NRG1, CDH1, TPT1, RGI1, CDC21, RPL31B, MATALPHA1, KIN4, AGA1, AHC2, YGP1, PCL7, SHU1, ETT1,
TEL2, VAC17, LOA1, MRP13, SAP1, MMM1, KIN3, YCK1, CFD1, RPL38, RPN8, SAM4, CLN1, MCH5, BSC6, ARO7, CBP1, YPK2, RPL11B, SER3, OAC1, DUG3, VAS1, HRP1, GCN3,
ARO9, CRP1, RPL36A, RPL34B, MOT3, CHA1, DUR3, GPX2, ASI1, XPT1, YRO2, VBA1, LTV1, KIN1, PIN4, RPO41, PEP5, CDC34, GSY2, UBC6, ABF2, PRE7, HRD1, PAU20, YOS9,
BUD19, SRO7, ZPR1, VPS1, RMR1, DSN1, TAF6, STE11, SRV2, FCY21, STM1, ASP3-1, ALY1, DIB1, UTP7, CWH41, IQG1, HXT7, ARG5, RPC25, MRPL35, RPS1B, KEX1, SPS1, HHT1,
ARG4, RPL22B, RHO5, GCV2, MGM101, SPO23, YPT31, PER1, MEP3, MET14, NOC4, LEU1, DHR2, PGM2, NAM7, RPA34, LOH1, YRF1-2, KOG1, MOB2, CUP1-1, FET5, GLN1, SWI1, TFB1,
RPN10, ILV5, ROK1, ASP1, ERG28, AGE2, ALF1, HMLALPHA1, TAF12, MYO3, MMF1, MKC7, PHO5, HMLALPHA2, SDS3, RPS1A, NCE101, MSS1, MAG1, SCP1, SMB1, GRX3, MET3, ARF2, AQR1,
BDH1, PUS9

Transcription factor: CHA4 (Cha4p)
